# GOBP_POSITIVE_REGULATION_OF_ORGANELLE_ORGANIZATION

Organism: Mus musculus
Source: MSigDB 2026.2.Mm, GO biological process

positive regulation of organelle organization

Members (560):
Wipi1, Yme1l1, Fas, Rala, Hap1, P2rx7, Becn1, Caprin1, Potefam3a, Pxn, Rad21, Mapk8, Cct2, Ppm1f, Fbxo4, Nek7, Snx30, Uchl5, Cd28, Dctn1, Septin9, Syt9, Swap70, Dhx36, Vps4b,
Stra8, Syt1, Prrt2, Mief2, Ska3, Dync1h1, Sgo2a, Npr2, Pmaip1, Pde4dip, Ncaph2, Tom1, Synpo2, Nfrkb, Usp33, Mapt, Snx4, Hrk, Ccl21b, Actl6a, Drd3, Kctd17, Ddhd1, Numa1, Ccl11,
Pkib, Mapk1, Rims1, Tpr, Prkd1, Epgn, Tgfb3, Doc2b, Mief1, Nusap1, Cep120, Moap1, Ooep, Tnks2, Vil1, Fes, Abcg1, Rb1, Dlg1, Kdr, Unc13a, Vps35, E130311K13Rik, Prap1, Smpd3,
Mecp2, Ulk1, Pebp1, Fbxo5, Brk1, Terf2ip, Plxna3, Gsn, Gper1, Wnt5a, Ccdc88a, Ino80, Terc, Htr1a, Stxbp1, Rims2, Cdc42, Spast, Baiap2, Rtel1, Rapgef3, Sh3pxd2b, Cep295, Lmod1, Synpo,
Siva1, Gabarap, Akt1, Hnrnpa1, Smc2, Cnot2, Meiosin, Psrc1, Synpo2l, Baiap2l1, Hif1a, Mre11a, Pot1a, Mcu, Mapk3, Cdc42ep1, Clec16a, Pdlim4, Ift88, Wasf2, Ccn2, Drg1, Actr8, Acd, Micu1,
Ccl21a, Dynll1, Arhgef10l, Bid, Cacna1b, Prox1, F2rl1, Rab11a, Rgcc, Syt2, Znrf2, Sdc1, Ruvbl1, Wdr35, Ncapg2, Ereg, Anapc7, Tinf2, Cdc20, Alox15, Msto1, Nup62, Ino80c, Cracd, Hnrnpd,
Pld4, Tesk1, Btc, Stmn2, Ncaph, Cdc42ep3, Ppp1r10, Slf2, Lrrk2, Stx18, Cfl2, Rad50, Pqbp1, Abl1, Mcrs1, Mfn1, Ttbk2, Actr3, Met, Wnt3a, Ruvbl2, Pld3, Cyfip1, Ccl24, Slx1b,
Cttn, Lima1, Tsc1, C2cd5, Csf3, Mtss1, Doc2a, Map3k1, Trim27, Prkce, Apoa1, Cct3, Bik, Ncapd3, Cnot6l, Znrf1, Sorbs3, Ercc1, Gnl3, Pdxp, Rictor, Kiss1r, Fhod3, Slain2, Cdk2,
Prkcq, Syt8, Irgm2, Hnrnpa2b1, Phip, Kat5, Nckap1l, Sema5a, Pfn2, Nck2, Gsk3a, Hspa1a, Igf2, Atm, Syt5, Mmp9, Pdgfrb, Pdgfb, Cd47, Vasp, Sphk1, Atg7, Arhgef15, Entr1, Anxa1,
Id1, Sirt2, Sass6, Tnks, Syt4, Msx2, Magel2, Katnb1, Snx18, Atp5if1, Cct6a, Abca3, Ube2c, Scin, Nek2, Bmp10, Bcl2l11, Epha1, Cct8, Cul3, Pnkp, Arhgef10, Syt11, Bak1, Piwil2,
Fhod1, Calcoco2, Add3, Chek2, Terf2, Pfn3, Plaur, Rabl3, Synj1, Nes, Ift20, Arf6, Ddhd2, Kif5b, Macroh2a1, Slx4, Endog, Nphs1, Parn, Anapc11, Mylk3, Git1, Mns1, Pfdn2, Ralbp1,
Crocc, Gsk3b, Hip1r, Smc4, Cct5, Clip1, Cav3, Zfp13, Mad2l1bp, Bbc3, Whamm, Atr, Pip4k2c, Mlst8, Edn1, Ppp3cb, Tmem216, Ccdc15, Mcoln1, Bad, Pycard, Tgfbr1, Braf, Egf, Wrap53,
Atg2a, Terf1, Ino80b, Smcr8, Vamp2, Wdr45, Dzip1, Bbs4, Syt7, Mapk15, Npm2, Smc5, Cep135, Cdc16, Naf1, Gja1, Pot1b, Plk1, Wasf3, Mapkapk5, Nav3, Bag4, Slf1, Mapre1, Snap25,
Pla2g6, Syt13, Sdc4, Snx9, Rph3al, Bub1, Gpr65, Smad3, Poc1b, Tac1, Rbx1, Rps3, Bok, Zmynd10, Cnot6, Cdc42ep2, Ckap5, Cenpe, Ska1, Opa1, Limk1, Ncapd2, Pan3, Fgf8, Il1a,
Dnm1l, Tnf, Prkn, Mtnap1, Htt, Pla2g5, Pan2, Rhoc, Camk2b, Gch1, Lrp5, Rimbp2, Pdcd6ip, Slain1, Arpc2, Ppp1r35, Cct4, Flna, Tcp1, Mff, Edn3, Eif4g3, Lnpk, Saxo1, Fermt2,
Snx7, Sh3glb1, Ssbp1, Pml, Igf1, Rab3gap2, Arhgef5, Nf2, Rac1, Fuz, Cct7, Mark4, Msx1, Pak1, Casp6, Fam162a, Ccl26, Ddx11, Atrx, Nsmce2, Cav1, Igf1r, Itgb1bp1, Redic1, Pfn1,
Map2k7, Prkaa1, Arl2, Yy1, Nvl, Bin1, Stil, Sh2b1, Marchf5, Dstn, Tfpt, Cdkn1b, Aurkb, Bmf, Cfl1, Aurka, Hoxa13, Dazl, Wnt4, Grn, Cx3cl1, Baiap2l2, Serpinf2, Spire1, Bax,
Mul1, Anxa2, Ptges3, Doc2g, Dmrt1, Cnot1, Mrtfa, Nckap1, Pfn5, Fmn1, Mllt11, Spag5, Tgfa, Lpar1, Lrsam1, Cpap, Syt3, Icam1, Il1b, Bnip3, Ppm1e, Pla2g4a, Rab3gap1, Tal1, Ep300,
Cdc23, Fchsd2, Map1b, Ins1, Actr5, Cdk1, Tapt1, Rp1, Pip4k2a, Ptk2b, Fer, Ccp110, Klf4, Evl, Fchsd1, Anapc5, Atg5, Wrap73, Ubap2l, Carmil1, Kirrel1, Rph3a, Ube2b, Trp53, Fen1,
Igtp, Cdc42ep5, Carmil2, Ankrd53, S100a10, Myoc, Lmod2, Trpv4, Katnbl1, Fis1, Snca, Ins2, Dcn, Elapor1, Pip4k2b, Prkaa2, Ncapg, Rock2, Trim32, Tnfsf10, Abi2, Limch1, Kctd10, Mad1l1, Wasf1,
Wdr44, Nck1, Sirt6, Wdr1, Usp44, 1810009A15Rik, Sdcbp, Tpm1, Gm14137, Rad51ap1, Gpsm2, Osbp, Plek, Dkc1, Nabp2, Actn2, Irgm1, Nrp1, Fyco1, Insr, Sting1, Map3k4, Grb2, Pgam5, Cdk5rap2,
Nox4, Lig4, Adrb2, Pld6, Atmin, Nbn, Rab11fip3, Sfpq, Ankrd66, Togaram1, Rhoa, Ino80d, Adck1, Plk4, Gzmk, Hsf1, Hspa1b, Apc, Ctnnb1, Arhgap35, Akap9, Ralb, Tacr1, Cdc42ep4, Erc1,
Mtor, Tmem67, Shcbp1l, Prdm9, Myc, Pink1, Plcb1, Erc2, Gda, Myo1c

Exact source: GO:0010638
